GO term: cellular homeostasis
Species: Danio rerio
Database: Gene Ontology annotations
Description: Any process involved in the maintenance of an internal steady state at the level of the cell.
Identifier: GO:0019725
Parent terms: is a homeostatic process
Child terms with annotated genes: cell volume homeostasis (4); ubiquitin recycling (1); cell redox homeostasis (25); muscle cell cellular homeostasis (4); intracellular chemical homeostasis (132); neuron cellular homeostasis (18)
Aspect: biological process
Evidence codes: ISS sequence or structural similarity

Genes annotated directly (2):
- rhot1a (ras homolog family member T1a): involved in, ISS
- rhot2 (ras homolog family member T2): involved in, ISS

Further genes annotated to more specific terms (178):
aqp4 sv2bb slc30a1a cav1 trpc6b slc30a7 qsox2 tmx3b cyb561 tmem175 ryr2a krit1 pdzd8 clcn3 edn2 hpxa piezo1 slc24a1 sephs1 ryr3 sod1 ube2s fxn gcgb foxo4
slc30a1b stim1a fthl30 slc4a3 kdsr atp2b3a fyna atp7b slc39a7 gphra qsox1 ptprn2 mcur1 mtmr14 tcirg1a ifi30a selenoh epas1a tmem64 kcnh1b trpc4b slc24a3 dhcr7 gsr txndc11
zng1a slc66a1 ryr1b ryr1a asph atp6v0a1a gba1 hdac8 atp6v0a1b hkdc1 si:dkey-28b4.8 slc24a4a nxnl1 slc39a6 rgn slc4a2a pdia8 txnrd3 si:ch211-202p1.5 slc30a9 tmx4 txndc5 atp6ap1lb atp2a1l sco2
slc4a7 slc30a10 mcu aqp11 gck slc4a4b pdia2 tmco1 slc39a10 dhrs7cb mtm1 clcc1 wwox cyp7a1 ptprna slc39a14 cln6a atp1a3a xpr1b trpc2a pdia3 tmx1 atp2a3 adss1 gcga
ccnd1 herpud1 micu2 slc40a1 stil slc8a2b nme9 ormdl3 znf644b htt gch1 toe1 slc39a13 abcb7 micu1 txnrd2.2 trpc3 atp6v0d1 npc1 ryr2b stc2b abcc8 slc34a1a atp6v0a2a hif1al2
gprc6a letm1 iscub si:ch73-173p19.2 selenok snapin trpc5a hamp flnca slc39a9 glrx3 metap1 slc8a3 atp1b2a fbxl5 slc39a5 atp6v1g1 ormdl1 nipblb atp6ap1b cybrd1 ca15b prdx1 vma22 tmem178a
smdt1a scamp5a atp6ap1a tmem44 homer1b slc24a2b p4hb nhlrc2 ncoa4 smn1 atp2c1 slc34a1b atp6v1h slc24a4b wnk3 slc39a8 smdt1b cyb561a3a txnl1 ccdc47 slc7a11 selenot2 slc30a5 casr wnt5b
atp13a1 selenot1a ptprnb
